E2F3 (E2F transcription factor 3)
Homo sapiens, ChEA3 tissue library, osteoblast

Content: genes co-expressed with the factor in samples of this tissue

Co-expressed genes (300):
NFYA, DDX21, YWHAG, CAP1, OSBPL11, CCNJ, ACTR3, CBL, ANKRD52, ACTR2, ZBED4, ARCN1, YME1L1, TDG, TFCP2, ARPC2, H1-9P, RSU1, SLC38A12, WSB2, PLEKHB2, SELENOI, TPM4, TAGLN, PIGW,
UBE3C, SRPRB, SDAD1, JADE3, ZNF469, MPHOSPH10, UBASH3B, AC108463.2, TAF5L, YRDC, PUM3, CHUK, HYOU1, CCNE1, FAM168B, CALM1, ACTN1, GNB1, LSM11, RP11-73M18.2, EDA, SLC25A15, AGK, WDR1, CCNJL,
PCYT1A, MED14, FKBP14, TSLIG3A, ARF4, ARPC5, SMIM13, MSN, NUS1, CHMP7, AL022067.1, RIOX2, ARHGAP42, NKRF, ULBP2, PAK2, SELENOS, PDCD11, KPNA3, SLC18A2, PPP3R1, STK39, BX842568.2, OGFOD1, PVR,
STRAP, ELOVL1, NPTN, MTMR2, TUBB2A, RRN3, LRP12, OPCML, BICD2, OSTF1, MINAR1, AC006116.27, GAREM2, GOLT1B, NSUN2, CFAP184, SLC27A4, CREB3L1, LEPROTL1, C8orf48, TPM1, RINT1, SRP54, PODXL2, DLAT,
AMMECR1, ISY1-RAB43, FAM222A, YARS1, ENTPD7, HBEGF, HSPA5, BCAR3, CHSY3, WNK3, PJA1, YKT6, MLLT11, MED1, HES1, TPD52L2, GPAT4, OCRL, PDCD1LG2, BEND3, SLC39A7, AADAT, SLC7A1, DNAJB11, CDR2L,
VASP, RP11-686D22.3, SACS, ZBTB18, FBXO45, ABCE1, CDYL2, KCTD5, ZFP69B, SLAIN2, MYL9, POLR3D, SBDS, AC112497.1, ABC13-47488600E17.1, ALKBH8, YWHAH, RRBP1, PPRC1, POFUT1, USP27X, SPARC, PPM1AP1, CCDC47, URB2,
CHST10, RNGTT, FAM78A, MYH9, PPP1R8, SLC25A13, EIF4G1, CD93, PURB, HOMER1, POLR1F, SSR1, C5orf24, PPP1R18, SCAMP3, ZNF30, ADAM19, DSP, FMNL3, DYNC1LI1, VAX2, TGIF2-RAB5IF, OSBPL6, CUL1, REP15,
MICAL2, KDELR2, SNAI2, CCIN, PUS7, RPSAP70, KIF5B, RPN2, LINC02693, SRSF9P1, SLC35C1, BZW1P2, CNN3, COL5A3, ISG20L2, ARSJ, KMT5A, NIPA2, SEC24D, AC008522.1, RNF4, ZMPSTE24, EIF4G2, KBTBD8, NRBP1,
TRAM1L1, GSPT1, KCTD10, MORC2, MTMR9, ASAH2, CAMSAP1, IREB2, MAPK6, RP11-989E6.13, HNRNPCP1, KIAA1549L, NAA15, HSPA8P4, H3P6, CDC42SE2, GSPT2, KCTD15, GPATCH11, RNF14, GNPNAT1, CMPK1, MIEF1, STK32B, CDR1,
CD276, CORO1C, SLC25A1P5, CTC-429P9.4, LANCL3, MOB1B, FCF1P2, AMMECR1L, USP14, XXYLT1, SLC35B4, C11orf24, IPPK, FASTKD5, DDX20, LRP8, KLF6, BCL11A, RADX, ZNF625-ZNF20, FOXC2, DIP2C, RP11-529K1.3, ZNF670, SPRYD3,
C10orf88, POP1, FUBP3, SOX11, ZNF155, KIF21A, FICD, MSTO1, NFATC2, NARS1, ZNF275, LRRFIP1P1, FHL3, FAM27E3, SRPRA, NKIRAS2, JAG1, PLS3, PAPOLB, NOTCH3, GORASP2, AC006449.1, AC006449.2, STK26, DNM1L,
PPP2R2A, LARP1, TMEM181, ASIC1, CKAP4, QSOX2, ARL8A, API5, GDAP1, LRRC8A, RP11-343C2.11, CCDC43, RP11-343C2.9, MTMR6, SLC20A2, KCNQ5, MBLAC2, KIF1B, COX10, C2CD2L, RPAP3, LZTS1, UBQLN1, NDEL1, SH3GLB1
